Organism: Homo sapiens
Source: Rat Genome Database disease ontology annotations
Evidence codes: IAGP association of genotype and phenotype

Genes annotated directly (1):
- FBXW11 (F-box and WD repeat domain containing 11): IAGP from ClinVar; IAGP from OMIM; IAGP from ClinVar PMID:25741868; 1 more

Disease: NEURODEVELOPMENTAL, JAW, EYE, AND DIGITAL SYNDROME
A disease characterized by phenotypic diversity, with patients exhibiting a range of overlapping phenotypes, including abnormalities of fingers and toes. Brain imaging shows hypoplasia of the corpus callosum, prominence of lateral ventricles, and/or white matter abnormalities.
Identifier: DOID:9003225
Synonyms: FBXW11-RELATED CONDITION; FBXW11-RELATED NEURODEVELOPMENTAL, BRAIN, EYE, AND DIGIT ANOMALIES; NEDJED
Parent terms: is a eye disease; is a Jaw Diseases; is a Neurodevelopmental Disorders; is a Congenital Limb Deformities
